PMC6347838-13046 2019 1042 MOESM3 ESM.xls-PRDM16 Group Peak anno-Gene PRDM16
Homo sapiens, Enrichr library Rummagene transcription factors

Study: PMC6347838
Set type: gene sets mined from supplementary tables of open-access papers
Resource: https://rummagene.com/

Genes (1073):
AP5M1, UBR7, COL6A1, PKN1, DCLK3, RAP1BL, ZSWIM4, NEU4, ATP6V1D, EVC, NOTCH1, TMEM130, VRK2, SHISAL1, EGR3, ZNF516, RSRP1, BOD1L2, RTN4, AXL, FOXD4L3, TPST1, GANC, LRCH4, TRPS1,
SP1, GSDMC, TLE1, LRRC74A, PPP4R2, FRAS1, MAP2, TBXAS1, SGCZ, PHF2, GSG1L, PRDX3, TRARG1, HAAO, DBR1, EXTL2, ANKRD34A, COXFA4L2, SDSL, IL12RB1, RERG, ESRRB, HMGB3, UTS2, PDE6A,
WDR7, FIBCD1, PKIB, PARVG, H2BC13, FOXD4L4, CABP1, AGPAT1, USB1, SDK1, LRP11, KIR2DS2, SPIDR, IQSEC1, FOXJ2, WBP11, SMOC2, OPCML, RPS6KA2, ZNF536, CSF2RA, STOX2, ARL4C, VRK1, RBM42,
FLT3LG, H4C6, GALNT9, PEPD, SYN3, RUBCN, BPIFB1, SEC14L2, PRDM16, ISL1, H4C14, ENC1, KCNE1, HEXIM1, LSM14B, DIPK2A, ADAM19, H4C4, MAGI1, RGS7, KLHDC7A, PIWIL1, SRC, KIF2C, SDS,
PAXBP1, HPF1, FOXD4L5, WSCD2, DYM, DCTN4, NR4A2, AGFG1, ACOT8, FOXD4L1, FFAR2, NFATC2, HS3ST4, TRPM2, PIK3R5, MYH4, WBP1, H4C13, SORBS2, GON7, NPY1R, SPAG9, PXMP4, SV2B, DPP6,
TSPYL2, ITFG2, RPTN, GRIN2D, KCNJ12, CDH4, ABTB3, ATP5MG, TCF25, ZDHHC11B, SLC35B4, PLXNA4, DPH7, ZNF184, VAV1, RUFY4, ZNF18, UNCX, VCF1, ALOX15B, TGFB3, TARS1, SYNJ2, CFAP65, PRTN3,
DOK6, UCHL3, KIR2DL1, ARHGAP40, CRIM1, DTWD1, H4C16, HS3ST5, TBX18, PINX1, TMEM114, ZNF248, B4GALNT4, KIR2DL5A, AGBL3, ATP9B, SLC39A1, ICE1, OR1I1, NRM, SLC1A3, CYP11B2, MMP16, PIGG, GALNT2,
FRG1, ZNF582, KIR3DL3, ANKS1B, PPM1B, ENOX2, QKI, MICOS13, FIGNL2, NLRP6, MUC19, KCNH1, CRPPA, PDGFB, FOXF2, PRKCQ, HTRA3, MADCAM1, KNL1, OR1E3, SLC17A7, MAN2A1, SPECC1, ETS1, COX6A1,
GLYAT, SPI1, ULBP3, ARID3C, SRBD1, SGIP1, RIMS2, JPH3, KIR2DL4, ARHGAP5, R3HDM1, GBX2, P2RX4, WASHC3, EVC2, DGKB, NKAIN2, OR2V1, GGTLC2, H2BC11, GALR1, ABLIM2, PSMD14, ASS1, RALGDS,
CACNG1, TMEM121, ZFR2, KCNA2, FAM171A1, KLHL15, MDH1, MAP3K4, NSD1, IFNL3, COL27A1, FGF21, CEP162, STAG1, SESTD1, UROC1, LMF1, SMG6, SLC5A8, PDE10A, FMN2, RAB31, ARRB2, PLAT, TIPE1,
SLC45A1, MSANTD4, AKAP1, NLGN4Y, SLC20A2, TRIM11, TLR6, ATP5MGL, MYL10, TCL1A, THAP4, EDN3, ING1, CSMD3, THSD4, HHIPL1, UNC13A, SNX13, MYCN, NADSYN1, PTPN11, GALNT17, KALRN, STING1, LHX5,
FAM133B, RANBP10, C1QTNF6, AHRR, SYNJ1, NUDT7, H4C9, TLE3, PERP, GOLGB1, ZFYVE28, TGM7, MROH5, KIR2DS5, IQSEC3, TRPV3, OCM2, SPAG7, HFM1, PGBD5, ST18, RIC8B, SPINT4, BDH1, CMKLR1,
EEA1, IGLL5, GAPDH, HAUS3, ZNF566, B4GALNT3, ABCB7, GPAT2, THAP2, BNIP3L, TRPM4, PXDN, MLPH, ODAD1, NECAP1, CBLN4, SLURP1, ADGRA1, OR1E1, TTC9C, KLK4, HDDC2, PTGR3, ZNF419, VAMP1,
ARHGEF10, PITPNC1, MTHFD1L, IFT140, ERC1, IRF4, LYPD5, IFNL1, MATN1, IGSF9B, RASGRF1, ASMT, PGPEP1, NEK6, TMEM243, FILIP1, PEX5, COL14A1, MICALL2, VWF, SEPTIN9, SMIM23, PLD5, CAV1, SH3PXD2B,
TOX4, SVOPL, DERA, ADGRD1, FASLG, ISY1-RAB43, NWD1, EFR3A, MAML2, H2BC5, ATP1A3, ZNF672, SPOCK1, HS3ST2, CHRNA4, NLGN4X, BCAS3, LEP, PEX2, TUSC1, RPS21, GUCA1ANB-GUCA1A, TNPO3, RNF222, EBF3,
KMT5B, ADCY2, OR10G3, GTF2H5, TBPL1, ABCA13, TBC1D1, ITPRID2, TYW1, PWWP2A, MCF2L, FRG2B, CLIP1, GCGR, MPV17, KLHL14, BIRC6, GPATCH1, ESCO1, ATP6V1H, CTDP1, PRKY, TP53RK, KIRREL3, TMEM191C,
HSD17B10, TNC, OBSCN, TYW1B, PPP1R2, CYP11B1, DPYSL2, ZKSCAN2, GRM8, PIEZO2, CLDN11, FOXL1, TMPRSS7, TH, MTCL3, ETFBKMT, RSRC1, SCRN1, SPRED2, EEF1A2, TRIM29, ZFP42, RPS6KB1, IL1R2, MOK,
LRMDA, KIF21B, LRRK1, ARHGAP29, ACSF3, FCGBP, ADARB1, CACNA2D1, UFSP1, OCM, RBFOX1, RASA3, TYK2, SMYD3, INHBB, LMLN, PRKAR1B, CD4, MC3R, ADGRG1, CACNA1I, DYSF, STX8, KIR2DL5B, SYP,
KIR2DS1, METAP1, BCLAF1, RGS12, NRXN3, TGFA, ZFPM1, PPP1R2B, IGLL1, ZNF185, SPOCD1, DDR1, DYNLL2, GPHN, PITRM1, MMD2, CD300LB, COX4I1, ACTN2, MYBPC3, NELFB, EIF3E, GUCA1A, FBLN2, RAB27B,
GRIN2A, MEIS3, FOXD4L6, SLC35F3, PHACTR3, KCNU1, WNT3A, KPNA7, KCNJ18, GPR84, SFTPB, HYDIN, RASA1, TSGA10, SHANK2, OS9, RBL1, KIR3DL2, ADAM12, TUBGCP2, FOXD4, FBXL2, ATP10A, IFNAR1, FLRT1,
KIR3DP1, EYA4, PDGFA, ACTL7B, XKR7, OTOS, COL16A1, GGTLC1, TFAP2D, CNPY3, H4C5, SHISA7, FLT4, PLEK, TMEM200A, ITGB5, GSE1, HSPA1L, TMEM65, DNAJC6, ANO2, UCN2, CCL17, SELENOW, CLK4,
CCNY, CCDC42, ZNF773, BHLHE41, BCL2, TNFRSF8, BTRC, IL23R, DISP3, SPARC, GPC1, RIOK2, DENND5B, ATP8A2, CNOT10, STARD13, TEX29, DOCK1, PLBD2, GALNT18, H4C15, STK35, FRG2C, H2AC8, DNAH9,
FGF3, SIRPA, H2AC4, MLC1, ZNF469, TCF7, PAX2, TNKS, CSMD1, DDX10, KIR3DL1, KIF26A, B3GALT5, CCNQ, CDK8, SHH, SNTG2, SCAF11, MPPED1, VIPR2, MUC4, CRAMP1, ADRB1, SLC25A3, TULP4,
TYRO3, CERS4, ZBTB7C, TP73, CD44, OCA2, ATP6V1G2, SNX16, NPEPPS, KCNB1, RASD2, MGMT, AACS, SPRY3, UTS2R, NTN1, FBXL7, VPS35L, SP3, SPRING1, PTDSS2, XRCC2, CYP4F3, E2F5, KIZ,
NTF3, MXRA8, ARL13B, PDE4A, FRMD4A, CHRAC1, NFIL3, MCM5, UNC93A, ADCY8, UBR3, CLTA, DNAH10, HSPBP1, COL5A1, CDK5RAP2, NTNG2, RRAGC, ART1, MYOM2, FBRSL1, GATA3, PBX3, ADGRL2, PRKCB,
PTGER1, AJAP1, GNG8, BSND, OLFML2B, TNFSF13B, SHANK1, RAPGEF2, AIPL1, GPD1L, RGMB, SLC39A9, CCN6, GNA12, DSPP, MAP1B, ULBP2, VPS50, KLHL26, ATP4A, TSHZ2, PTPRS, AGGF1, NTSR1, TAF9B,
ZNF358, SFMBT2, NXPH2, MKLN1, IYD, ATXN7L3B, NEDD9, CEP170B, DAB2IP, ADGRE1, ZNF722, FAM184B, LYPD6B, GLT6D1, PSD3, PROS1, PRKCG, CYP2F1, OSTM1, RPTOR, IFITM10, LZTR1, HIVEP1, INSYN2B, ANKRD1,
HAO2, WFIKKN2, CYP2F2P, IRX1, MRFAP1, ZNF618, MYT1L, ASAP1, CAMK1D, UQCRFS1P1, NFATC1, STAB2, NSF, CPT1C, NCOA3, ZNF735, LY6H, PACS2, NFIC, RNLS, KIR2DL3, H4C2, NOC4L, MTPN, ASAP2,
RGL2, RASGEF1C, H4C8, FBXL13, PACRG, KANSL1, SKI, TNNI2, TRPV4, MRFAP1L1, DOK5, LRPAP1, EBI3, RARB, ELAPOR2, RBFOX3, IFNL2, AMIGO2, INSIG1, ZNF506, LHFPL6, CSF3R, FAT1, PSMC6, ZPLD1,
ZFPM2, INPP5D, CPSF6, FUT9, PTGS1, TXNRD1, PCYT1A, SLC25A13, ANO9, TMEM132B, XKR6, SERPINB2, SLC6A19, GGT1, TMEM167A, BIRC3, LAMTOR4, GRIK2, RHOJ, FOXK1, KLC1, DOCK6, SNRNP40, RC3H1, IGFBP3,
CYP4F2, KCNQ1, BRSK2, CCAR2, APBA2, H4C11, SHF, MIPOL1, UTRN, ANKRD60, NAP1L5, ACAP2, OTOG, SLC22A13, LRFN3, TMEM191B, APOB, NCOR2, APBA3, FAM133A, KCNN4, ARHGAP12, CHD5, XYLT1, HPCAL1,
COG2, DUSP10, KIR2DL2, HMBOX1, MUC16, MYH11, KRIT1, KIR2DS4, ATP2A3, MGAM, PPP1R11, LAMA2, PDE1C, COL12A1, TRAPPC9, LMNB2, URI1, RAP1B, GPM6A, KCNG2, CASP14, RASGEF1A, PAH, CADM4, COIL,
NPTX2, ZNF679, MTBP, OOSP2, HOMER3, ALG10B, POM121L2, DEGS2, DOCK10, TINCR, COL6A2, ZNF558, DAW1, HIVEP3, PRKAG2, RUVBL1, CDKAL1, TRPM1, CLCN5, ADARB2, H4C1, MRPL48, CRMP1, TFDP3, PTPN1,
SOX5, MMP17, DMRTA2, PHACTR1, CCDC63, TBC1D2, ARHGEF18, SLC6A11, CALML5, LMO3, ERF, YJEFN3, ANO1, MLXIPL, MEF2A, PNISR, ARHGAP45, TBX5, UQCRFS1, SORCS2, ITGAM, TEAD2, ASB2, SMARCA2, TTYH1,
ISY1, TFDP1, MEIS3P2, VIM, PCED1A, KLHL3, LHPP, PAPPA2, KIR3DS1, GRHL2, ST6GALNAC5, LRRN2, ATXN7L1, ALDH1B1, CPE, PRKCZ, PDE9A, BBC3, CARD11, ANK1, PLG, USF2, FNDC1, TEFM, KCNH2,
CDK15, SYT1, MYO1D, TAF13, NUP35, LRRC2, IGLON5, NXPH4, PDGFRB, CFAP77, BCL3, CYP4F11, NKAIN4, PFDN4, HINFP, ULBP1, CPNE7, ZNF486, KIF26B, ABCG8, ERRFI1, NECTIN2, SPTBN1, CNTFR, SLCO5A1,
SHC2, CFAP418, SIPA1L3, KIFAP3, SMIM20, KLK7, HHLA1, MED30, TCF7L2, ZNRF4, PPARGC1B, ITGAD, PPP2R5E, DLGAP2, SCUBE1, WDCP, TRABD2B, ITGB3BP, ADGRL4, DHRSX, CRLF2, GSG1, GGT3P, ZNF557, BOD1,
DDX18, CYB5A, HS6ST1, NXPE2, PREX2, TNFSF9, COXFA4, RAB4A, CNDP1, PTPRN2, ITGA1, GAD1, ATG4B, SARS2, PPP1R15A, LECT2, GGT2P, TMEM132C, SLC26A7, COLEC11, LAMA5, GNB4, DCDC2C, ZMAT4, AMN,
SLC22A3, ADORA2B, BAIAP2L2, H4C12, ARID2, ALG10, IMPG1, IRF2, BMERB1, PPP1R2P1, SEMA6A, UBE2QL1, EIPR1, FZD10, BANP, ZFP36, PJA2, HHAT, EPM2A, TMEM18, RNF213, IL1RAP, SLC9A3, RAB3C, KCNT1,
BPIFB4, MN1, SUSD4, FOXP2, CBLN1, SBNO2, SH3BGR, ZFYVE1, GYPC, ACTR3B, GAPT, SLC6A3, PTMS, ACE, SLC33A1, TBC1D10B, KCNH8, GGTLC3, TMEM132D, CMBL, LRCOL1, ANG, WDR25, CPNE8, PCDH9,
RPH3AL, STAM, ERG, H4C3, TBCC, MASP2, MYH14, WNT5B, CYP4F12, NFIX, ZDHHC11, FAM20C, EGLN2, NLRP1, CAMTA1, LFNG, SH2D4B, EXPH5, RAB5B, FGF18, PMEPA1, SIRT5, GPR88, FOXD1, IRX2,
SLC44A3, CPLX1, PTPRD, TFAP2C, FRG2, KLHL38, DYNC2I1, CALML3, IL3RA, MFHAS1, MEIS3P1, INTS4, GOLIM4, KIR2DS3, WNK1, DRC7, OXR1, CTIF, FDPS, THEMIS, CACNA1B, DNMT3B, KIR2DP1, VCPIP1, PSMB3,
TCF3, C2CD4C, CELF4, PPP2R3B, KCNIP1, RNFT2, GABRB3, RAB37, RERE, GRB10, TEX44, FOXS1, TTC21B, HCN4, PRKX, TMEM255B, NR3C1, MGAT5, POFUT3, PDE4D, FSCN2, VASP, OPRL1
